Set: positive regulation of proteolysis
Species: Homo sapiens
Database: Harmonizome dataset GO Biological Process Annotations 2015
Description: Any process that activates or increases the frequency, rate or extent of the hydrolysis of a peptide bond or bonds within a protein. (Gene Ontology, GO_0045862)
Link: http://amigo.geneontology.org/amigo/term/GO:0045862
Set type: biological process

Genes (307):
ACER2, ACVR1C, ADAM8, ADAM9, ADRA2A, ADRM1, AIFM1, AIM2, AKIRIN2, AKT1, ALOX12, ANAPC1, ANAPC10, ANAPC11, ANAPC2, ANAPC4, ANAPC5, ANAPC7, ANP32B, APAF1, APOE, APP, ARL6IP5, ASPH, ATP5IF1,
AURKA, AURKAIP1, AXIN1, BAD, BAK1, BAX, BBS7, BCAP31, BCL10, BCL2L10, BCL2L11, BCL2L13, BEX3, BID, BOK, BTRC, CAPN3, CARD8, CASP1, CASP10, CASP14, CASP2, CASP3, CASP7, CASP8,
CASP8AP2, CASP9, CAV1, CAV3, CCDC22, CCK, CCN1, CCN2, CCNB1, CDC16, CDC20, CDC23, CDC26, CDC27, CDK1, CDK5RAP3, CDKN1B, CEBPA, CFLAR, CIDEB, CLN6, CLPX, CLU, COA8, COL4A3,
COP1, CR1, CRADD, CSNK1D, CTSC, CTSH, CUL1, CUL3, CYCS, CYFIP2, DAB2, DAB2IP, DAP, DAPK1, DDRGK1, DDX3X, DIABLO, DISC1, DLC1, DLGAP5, DTHD1, DVL1, EGF, EGLN3, EIF2AK3,
ESPL1, F2R, F3, FADD, FAM162A, FAS, FASLG, FBLN1, FBXO22, FBXO5, FBXW11, FBXW7, FGFR4, FIS1, FN1, FOXL2, FURIN, FZR1, GBA1, GCLC, GPER1, GPLD1, GSK3B, GSN, HDAC2,
HERPUD1, HIP1, HMGB1, HSPBP1, HSPD1, HSPE1, HTRA2, IFI16, IFI27, IFNG, IFT57, IL1B, IL24, IL33, IST1, JAK2, KCNE2, KEAP1, LCK, LRRK2, MAP3K5, MAPK12, MAPK9, MDM2, MEFV,
MEN1, MMP14, MTCH1, MUL1, MYC, NDUFA13, NEK5, NKD2, NKX3-1, NLRC4, NLRP1, NLRP12, NLRP2, NLRP3, NOD1, NODAL, NRDC, NSMCE2, NUB1, OGA, OGT, OSBPL7, P2RX1, PACSIN3, PCOLCE,
PCOLCE2, PDCD2, PDCD5, PDCD6, PERP, PIAS1, PICALM, PIDD1, PINK1, PLK1, PLK2, PLK3, PMAIP1, PML, PPARG, PPM1F, PRELID1, PRICKLE1, PRKN, PSEN1, PSMA1, PSMA2, PSMA3, PSMA4, PSMA5,
PSMA6, PSMA7, PSMA8, PSMB1, PSMB10, PSMB11, PSMB2, PSMB3, PSMB4, PSMB5, PSMB6, PSMB7, PSMB8, PSMB9, PSMC1, PSMC2, PSMC3, PSMC4, PSMC5, PSMC6, PSMD1, PSMD10, PSMD11, PSMD12, PSMD13,
PSMD14, PSMD2, PSMD3, PSMD4, PSMD5, PSMD6, PSMD7, PSMD8, PSMD9, PSME1, PSME2, PSME3, PSME4, PSMF1, PTEN, PTK2, PTK2B, PYCARD, RACK1, RB1, RCHY1, REST, RIPK1, RNF139, RNF180,
ROBO1, RPS27A, RPS27L, S100A8, S100A9, SENP1, SERPINB3, SFRP2, SH3D19, SIRT1, SIRT2, SKP1, SMAD3, SMAD7, SMC5, SMURF1, SNCA, SNX33, SNX9, SOCS4, SOCS5, SOX7, STUB1, SUMO1, SUMO2,
SUMO3, TAF1, TBC1D10A, TFAP4, TNF, TNFRSF10A, TNFRSF10B, TNFRSF1B, TNFSF10, TNFSF15, TRADD, TRAF2, TRIB1, TRIB2, TRIB3, TRIM32, TRIM67, UACA, UBA52, UBB, UBC, UBE2C, UBE2D1, UBE2E1, UBE2V2,
USP5, VCP, WFS1, WNT3A, XBP1, XDH, ZFAND2A
